# Hypoxemia

Organism: Homo sapiens
Source: DisGeNET, curated associations
Class: Finding

Associated genes (33):
- ACADVL (acyl-CoA dehydrogenase very long chain): score 0.30; CTD; 1 papers
- ACTB (actin beta): score 0.30; CTD; 1 papers
- ADK (adenosine kinase): score 0.30; CTD; 1 papers
- AHCY (adenosylhomocysteinase): score 0.30; CTD; 1 papers
- ALDOB (aldolase, fructose-bisphosphate B): score 0.30; CTD; 1 papers
- APOA1 (apolipoprotein A1): score 0.30; CTD; 1 papers
- ATF4 (activating transcription factor 4): score 0.30; CTD; 1 papers
- ATP5F1B (ATP synthase F1 subunit beta): score 0.30; CTD; 1 papers
- BDNF (brain derived neurotrophic factor): score 0.30; CTD; 1 papers
- CA9 (carbonic anhydrase 9): score 0.30; CTD; 1 papers
- CPA2 (carboxypeptidase A2): score 0.30; CTD; 1 papers
- CS (citrate synthase): score 0.30; CTD; 1 papers
- CTRB1 (chymotrypsinogen B1): score 0.30; CTD; 1 papers
- SARDH (sarcosine dehydrogenase): score 0.30; CTD; 1 papers
- EGR1 (early growth response 1): score 0.30; CTD; 1 papers
- ESD (esterase D): score 0.30; CTD; 1 papers
- GAPDH (glyceraldehyde-3-phosphate dehydrogenase): score 0.30; CTD; 1 papers
- GNAS (GNAS complex locus): score 0.30; CTD; 1 papers
- MPO (myeloperoxidase): score 0.30; CTD; 1 papers
- NME1 (NME/NM23 nucleoside diphosphate kinase 1): score 0.30; CTD; 1 papers
- NOS1 (nitric oxide synthase 1): score 0.30; CTD; 1 papers
- NOS3 (nitric oxide synthase 3): score 0.30; CTD; 1 papers
- NPPA (natriuretic peptide A): score 0.30; CTD; 1 papers
- PCK2 (phosphoenolpyruvate carboxykinase 2, mitochondrial): score 0.30; CTD; 1 papers
- PDYN (prodynorphin): score 0.30; CTD; 1 papers
- PLAT (plasminogen activator, tissue type): score 0.30; CTD; 1 papers
- POMC (proopiomelanocortin): score 0.30; CTD; 2 papers
- RPS2 (ribosomal protein S2): score 0.30; CTD; 1 papers
- RPS14 (ribosomal protein S14): score 0.30; CTD; 1 papers
- SOD2 (superoxide dismutase 2): score 0.30; CTD; 2 papers
- TFPI (tissue factor pathway inhibitor): score 0.30; CTD; 1 papers
- TKT (transketolase): score 0.30; CTD; 1 papers
- ALDH1L1 (aldehyde dehydrogenase 1 family member L1): score 0.30; CTD; 1 papers

UMLS: C0700292
